Curated Gene Ontology annotations of one organism
Evidence codes: ISS sequence or structural similarity

glycerol kinase activity (molecular function, GO:0004370)
- glpK (Glycerol kinase): enables, ISS

transaldolase activity (molecular function, GO:0004801)
- tal (Transaldolase): enables, ISS

glycerol metabolic process (biological process, GO:0006071)
- glpK: involved in, ISS

Organism: Acidovorax sp. JS42
